Organism: Homo sapiens
Source: Enrichr library Enrichr Users Contributed Lists 2020
Set type: gene lists contributed by users
Resource: https://maayanlab.cloud/Enrichr

Genes (71):
- RHOT2 (ras homolog family member T2)
- SMS (spermine synthase)
- IGHG4 (immunoglobulin heavy constant gamma 4 (G4m marker))
- RPL24 (ribosomal protein L24)
- SPN (sialophorin)
- ANXA3 (annexin A3)
- MCEMP1 (mast cell expressed membrane protein 1)
- ABRACL (ABRA C-terminal like)
- FAABTP (fatty acid amide binding transmembrane protein)
- MAP4K1 (mitogen-activated protein kinase kinase kinase kinase 1)
- PRR12 (proline rich 12)
- PHF11 (PHD finger protein 11)
- IGHA1 (immunoglobulin heavy constant alpha 1)
- KLF10 (KLF transcription factor 10)
- SLC39A6 (solute carrier family 39 member 6)
- ASTE1 (asteroid structure-specific endonuclease 1)
- PRPF6 (pre-mRNA processing factor 6)
- CD177 (CD177 molecule)
- TCP1 (t-complex 1)
- TSR2 (TSR2 ribosome maturation factor)
- ST3GAL5 (ST3 beta-galactoside alpha-2,3-sialyltransferase 5)
- RPS28 (ribosomal protein S28)
- KHSRP (KH-type splicing regulatory protein)
- IGHG1 (immunoglobulin heavy constant gamma 1 (G1m marker))
- CEP250 (centrosomal protein 250)
- MID1IP1 (MID1 interacting protein 1)
- TYW3 (tRNA-yW synthesizing protein 3 homolog)
- PTMA (prothymosin alpha)
- MAPRE1 (microtubule associated protein RP/EB family member 1)
- RPL14 (ribosomal protein L14)
- ZMAT1 (zinc finger matrin-type 1)
- RPS29 (ribosomal protein S29)
- VDAC1 (voltage dependent anion channel 1)
- TMSB4X (thymosin beta 4 X-linked)
- DGKZ (diacylglycerol kinase zeta)
- G0S2 (G0/G1 switch 2)
- CSNK1G2 (casein kinase 1 gamma 2)
- WASHC2A (WASH complex subunit 2A)
- HCFC1 (host cell factor C1)
- RFK (riboflavin kinase)
- FRAT1 (FRAT regulator of Wnt signaling pathway 1)
- OAS3 (2'-5'-oligoadenylate synthetase 3)
- ERFE (erythroferrone)
- PAX5 (paired box 5)
- TRAC (T cell receptor alpha constant)
- CAPN15 (calpain 15)
- RPL10A (ribosomal protein L10a)
- IFI44L (interferon induced protein 44 like)
- EDC3 (enhancer of mRNA decapping 3)
- TMEM230 (transmembrane protein 230)
- UPF1 (UPF1 RNA helicase and ATPase)
- NOP53 (NOP53 ribosome biogenesis factor)
- TOB2 (transducer of ERBB2, 2)
- IFIT3 (interferon induced protein with tetratricopeptide repeats 3)
- SCML4 (Scm polycomb group protein like 4)
- IGHA2 (immunoglobulin heavy constant alpha 2 (A2m marker))
- IRF5 (interferon regulatory factor 5)
- SOCS3 (suppressor of cytokine signaling 3)
- PDIA4 (protein disulfide isomerase family A member 4)
- LAP3 (leucine aminopeptidase 3)
- TRA (T cell receptor alpha locus)
- MADD (MAP kinase activating death domain)
- DDX18 (DEAD-box helicase 18)
- DOT1L (DOT1 like histone lysine methyltransferase)
- NOP56 (NOP56 ribonucleoprotein)
- GIMAP8 (GTPase, IMAP family member 8)
- IGHG3 (immunoglobulin heavy constant gamma 3 (G3m marker))
- IGHG2 (immunoglobulin heavy constant gamma 2 (G2m marker))
- CD3E (CD3 epsilon subunit of T-cell receptor complex)
- NUB1 (negative regulator of ubiquitin like proteins 1)
- WASHC2C (WASH complex subunit 2C)

Gene list: Unique
